URSOCHOLANIC ACID
Homo sapiens, Probes & Drugs

Targets (11):
- AKR1B1 (aldo-keto reductase family 1 member B): biochemical pActivity 4.8
- AKR1B10 (aldo-keto reductase family 1 member B10): biochemical pActivity 7.3
- APH1A (aph-1A gamma-secretase subunit): biochemical pActivity 5.25; cellular pActivity 5.24
- APH1B (aph-1B gamma-secretase subunit): biochemical pActivity 5.25; cellular pActivity 5.24
- EFNA1 (ephrin A1): biochemical pActivity 5.29
- EPHA2 (EPH receptor A2): biochemical pActivity 5.29
- GPBAR1 (G protein-coupled bile acid receptor 1): cellular pActivity 5.22
- NCSTN (nicastrin): biochemical pActivity 5.25; cellular pActivity 5.24
- PSEN1 (presenilin 1): biochemical pActivity 5.25; cellular pActivity 5.24
- PSEN2 (presenilin 2): biochemical pActivity 5.25; cellular pActivity 5.24
- PSENEN (presenilin enhancer, gamma-secretase subunit): biochemical pActivity 5.25; cellular pActivity 5.24
